Gene list: K-562
Species: Homo sapiens
Database: Harmonizome dataset COSMIC Cell Line Gene CNV Profiles
Description: Human chronic myeloid leukemia in blast crisis established from the pleural effusion of a 53-year-old woman with chronic myeloid leukemia (CML) in blast crisis in 1970. (BRENDA Tissue and Enzyme Source Ontology, BTO_0000664)
Set type: cell line
Association: gene-cell line associations by copy number variation of gene across cell lines
Measurement: copy number variation by microarray

High copy number (111):
- QRFP (pyroglutamylated RFamide peptide)
- FAM78A (family with sequence similarity 78 member A)
- FIBCD1 (fibrinogen C domain containing 1)
- ABL1 (ABL proto-oncogene 1, non-receptor tyrosine kinase)
- LAMC3 (laminin subunit gamma 3)
- AIF1L (allograft inflammatory factor 1 like)
- NUP214 (nucleoporin 214)
- TSSK2 (testis specific serine kinase 2)
- SLC25A1 (solute carrier family 25 member 1)
- DGCR11 (DiGeorge syndrome critical region gene 11)
- GSC2 (goosecoid homeobox 2)
- ESS2 (ess-2 spliceosome associated protein)
- MRPL40 (mitochondrial ribosomal protein L40)
- CLDN5 (claudin 5)
- CDC45 (cell division cycle 45)
- C22orf39 (chromosome 22 open reading frame 39)
- HIRA (histone cell cycle regulator)
- UFD1 (ubiquitin recognition factor in ER associated degradation 1)
- YPEL1 (yippee like 1)
- CCDC116 (coiled-coil domain containing 116)
- LINC00895 (long independently transcribed non-coding RNA 895)
- YDJC (YdjC chitooligosaccharide deacetylase homolog)
- PPIL2 (peptidylprolyl isomerase like 2)
- RTL10 (retrotransposon Gag like 10)
- SDF2L1 (stromal cell derived factor 2 like 1)
- SEPT5-GP1BB (SEPT5-GP1BB readthrough)
- MIR130B (microRNA 130b)
- MIR301B (microRNA 301b)
- UBE2L3 (ubiquitin conjugating enzyme E2 L3)
- TBX1 (T-box transcription factor 1)
- GNB1L (G protein subunit beta 1 like)
- LINC00896 (long independently transcribed non-coding RNA 896)
- TANGO2 (transport and golgi organization 2 homolog)
- MIR4761 (microRNA 4761)
- LOC388849
- RTN4R (reticulon 4 receptor)
- COMT (catechol-O-methyltransferase)
- LOC284865
- MIR1286 (microRNA 1286)
- ARVCF (ARVCF delta catenin family member)
- MIR185 (microRNA 185)
- TXNRD2 (thioredoxin reductase 2)
- LINC00410 (long independently transcribed non-coding RNA 410)
- DGCR6L (DiGeorge syndrome critical region gene 6 like)
- ZDHHC8 (zDHHC palmitoyltransferase 8)
- RIMBP3 (RIMS binding protein 3)
- USP41P (ubiquitin specific peptidase 41, pseudogene)
- MIR3618 (microRNA 3618)
- TMEM191C (transmembrane protein 191C)
- TRMT2A (tRNA methyltransferase 2A)
- TMEM191B (transmembrane protein 191B)
- PI4KAP2 (phosphatidylinositol 4-kinase alpha pseudogene 2)
- RANBP1 (RAN binding protein 1)
- PI4KAP1 (phosphatidylinositol 4-kinase alpha pseudogene 1)
- DGCR8 (DGCR8 microprocessor complex subunit)
- MIR1306 (microRNA 1306)
- POM121L8P (POM121 transmembrane nucleoporin like 8, pseudogene)
- HIC2 (HIC ZBTB transcriptional repressor 2)
- RIMBP3C (RIMS binding protein 3C)
- POM121L7P (POM121 transmembrane nucleoporin like 7 pseudogene)
- GGT2P (gamma-glutamyltransferase 2, pseudogene)
- ZNF74 (zinc finger protein 74)
- BCRP2 (BCR pseudogene 2)
- KLHL22 (kelch like family member 22)
- MED15 (mediator complex subunit 15)
- LINC00379 (long independently transcribed non-coding RNA 379)
- SCARF2 (scavenger receptor class F member 2)
- MIR19B1 (microRNA 19b-1)
- SERPIND1 (serpin family D member 1)
- SLC7A4 (solute carrier family 7 member 4)
- MIR17HG (miR-17-92a-1 cluster host gene)
- POM121L4P (POM121 transmembrane nucleoporin like 4, pseudogene)
- P2RX6P (purinergic receptor P2X 6 pseudogene)
- TMEM191A (transmembrane protein 191A (pseudogene))
- SNAP29 (synaptosome associated protein 29)
- PI4KA (phosphatidylinositol 4-kinase alpha)
- THAP7-AS1 (THAP7 antisense RNA 1)
- LZTR1 (leucine zipper like post translational regulator 1)
- CRKL (CRK like proto-oncogene, adaptor protein)
- AIFM3 (AIF family member 3)
- P2RX6 (purinergic receptor P2X 6)
- LRRC74BNL (LRRC74B N-terminal like)
- GPC5 (glypican 5)
- THAP7 (THAP domain containing 7)
- CCT8L2 (chaperonin containing TCP1 subunit 8 like 2)
- TPTEP1 (TPTE pseudogene 1)
- ANKRD62P1-PARP4P3 (ANKRD62P1-PARP4P3 readthrough, transcribed pseudogene)
- XKR3 (XK related 3)
- DGCR5 (DiGeorge syndrome critical region gene 5)
- DGCR2 (DiGeorge syndrome critical region gene 2)
- CLTCL1 (clathrin heavy chain like 1)
- POM121L1P (POM121 transmembrane nucleoporin like 1, pseudogene)
- GGTLC2 (gamma-glutamyltransferase light chain 2)
- MIR650 (microRNA 650)
- PRAME (PRAME nuclear receptor transcriptional regulator)
- LOC648691
- ZNF280A (zinc finger protein 280A)
- ZNF280B (zinc finger protein 280B)
- NALF1 (NALCN channel auxiliary factor 1)
- IGLL5 (immunoglobulin lambda like polypeptide 5)
- PPM1F (protein phosphatase, Mg2+/Mn2+ dependent 1F)
- FBXW4P1 (F-box and WD repeat domain containing 4 pseudogene 1)
- GNAZ (G protein subunit alpha z)
- TOP3B (DNA topoisomerase III beta)
- RSPH14 (radial spoke head 14 homolog)
- RAB36 (RAB36, member RAS oncogene family)
- MAPK1 (mitogen-activated protein kinase 1)
- LINC00559 (long independently transcribed non-coding RNA 559)
- MIR622 (microRNA 622)
- GPC6 (glypican 6)
- BCR (BCR activator of RhoGEF and GTPase)

Low copy number (36):
- ZRANB1 (zinc finger RANBP2-type containing 1)
- MIR4296 (microRNA 4296)
- CTBP2 (C-terminal binding protein 2)
- ARMH3 (armadillo like helical domain containing 3)
- DHRS4L1 (dehydrogenase/reductase 4 like 1 (pseudogene))
- DHRS4L2 (dehydrogenase/reductase 4 like 2)
- DHRS4 (dehydrogenase/reductase 4)
- MIR876 (microRNA 876)
- MIR873 (microRNA 873)
- SNORA30 (small nucleolar RNA, H/ACA box 30)
- LINGO2 (leucine rich repeat and Ig domain containing 2)
- LOC100506422
- TUSC1 (tumor suppressor candidate 1)
- FOCAD (focadhesin)
- HACD4 (3-hydroxyacyl-CoA dehydratase 4)
- IFNB1 (interferon beta 1)
- IFNW1 (interferon omega 1)
- IZUMO3 (IZUMO family member 3)
- IFNA21 (interferon alpha 21)
- IFNA4 (interferon alpha 4)
- IFNA16 (interferon alpha 16)
- IFNA17 (interferon alpha 17)
- IFNA14 (interferon alpha 14)
- IFNA10 (interferon alpha 10)
- IFNA7 (interferon alpha 7)
- IFNA22P (interferon alpha 22, pseudogene)
- IFNA5 (interferon alpha 5)
- ELAVL2 (ELAV like RNA binding protein 2)
- KLHL9 (kelch like family member 9)
- IFNA6 (interferon alpha 6)
- IFNA13 (interferon alpha 13)
- IFNA2 (interferon alpha 2)
- IFNA8 (interferon alpha 8)
- IFNA1 (interferon alpha 1)
- BTNL3 (butyrophilin like 3)
- IFNE (interferon epsilon)
